Organism: Homo sapiens
Source: CellMarker 2.0
Tissue: Skin
Condition: normal

Marker genes (3):
- SOX10 (SRY-box transcription factor 10): experiment (PMID 33958582)
- MLANA (melan-A): experiment (PMID 33958582)
- S100B (S100 calcium binding protein B): experiment (PMID 33958582)

Cell type: Neural crest-like cell, Skin
Papers: Single cell transcriptional zonation of human psoriasis skin identifies an alternative immunoregulatory axis conducted by skin resident cells. Cell death & disease 2021 (PMID 33958582)
